GO term: GAG codon-amino acid adaptor activity
Species: Candida parapsilosis CDC317
Database: Gene Ontology annotations
Description: A triplet codon-amino acid adaptor activity that recognizes a GAG codon.
Identifier: GO:0033460
Parent terms: is a triplet codon-amino acid adaptor activity
Aspect: molecular function
Evidence codes: ISM sequence model

Genes annotated directly (1):
- tE(CUC)1: enables, ISM PMID:9023104
